Eosinophilia, Tropical
Homo sapiens, DisGeNET, curated associations

UMLS: C0014458
Class: Disease or Syndrome

Associated genes (7):
- IL5 (interleukin 5): score 0.31; CTD; 2 papers
- GATA3 (GATA binding protein 3): score 0.30; CTD; 1 papers
- MYD88 (MYD88 innate immune signal transduction adaptor): score 0.30; CTD; 1 papers
- RAG2 (recombination activating 2): score 0.30; CTD; 1 papers
- TLR2 (toll like receptor 2): score 0.30; CTD; 1 papers
- TLR4 (toll like receptor 4): score 0.30; CTD; 1 papers
- SHARPIN (SHANK associated RH domain interactor): score 0.30; CTD; 1 papers
